Phenotype: Projectile vomiting
Species: Homo sapiens
Database: Human Phenotype Ontology gene annotations
Description: Vomiting that ejects the gastric contents with great force.
Identifier: HP:0002587
Parent terms: is a Vomiting

Genes with this phenotype in their diseases (4):
- AIMP1 (aminoacyl tRNA synthetase complex interacting multifunctional protein 1): leukodystrophy, hypomyelinating, 3 (OMIM:260600)
- ANO1 (anoctamin 1): intestinal dysmotility syndrome (OMIM:620045, 1/2)
- CLMP (CXADR like cell adhesion molecule): congenital short bowel syndrome, autosomal recessive (OMIM:615237, 1/2)
- TIMM22 (translocase of inner mitochondrial membrane 22): combined oxidative phosphorylation deficiency 43 (OMIM:618851, 1/1)
